GO term: putrescine:ornithine antiporter activity
Species: Escherichia coli K-12
Database: Gene Ontology annotations
Description: Enables the transfer of a solute or solutes from one side of a membrane to the other according to the reaction: putrescine(out) + ornithine(in) = putrescine(in) + ornithine(out).
Identifier: GO:0015496
Synonyms: putrescine-ornithine antiporter activity; putrescine/ornithine antiporter activity; putrescine:hydrogen symporter activity
Parent terms: is a L-ornithine transmembrane transporter activity; is a antiporter activity; is a putrescine transmembrane transporter activity
Aspect: molecular function
Evidence codes: IBA biological aspect of ancestor; IDA direct assay; IEA electronic annotation

Genes annotated directly (1):
- potE (putrescine transporter PotE): enables, IDA PMID:1584788; IEA; IBA
